decreased agglutination
Schizosaccharomyces pombe, PomBase single-locus phenotype annotations

A cell adhesion phenotype in which cells adhere to other cells of compatible mating type less strongly or to a lower extent than normal.

Identifier: FYPO:0003709
Synonyms: decreased agglutination involved in conjugation with cellular fusion; reduced agglutination
Parent terms: is a abnormal cell adhesion

Genes whose perturbation gives this phenotype (1):
- map4 (agglutination protein Map4): map4delta (deletion, microscopy) PMID:16857197
